Organism: Mus musculus (genes given as human orthologs)
Source: Harmonizome dataset MPO Gene-Phenotype Associations
Set type: phenotype
Association: gene-phenotype associations from phenotyping studies of knockout mice
Measurement: association by various assays depending on phenotype

Genes (14):
CD74, CD8A, ELK4, HLA-DMA, ITK, LCP2, PRKCQ, PTPN2, PTPRC, RASGRP1, THEMIS, TOX, VAV1, ZAP70

Gene set: abnormal positive t cell selection
any anomaly in the process of sparing immature T cells which react with self-MHC protein complexes with low affinity levels from apoptotic death (Mammalian Phenotype Ontology, MP_0004919)
Link: http://www.informatics.jax.org/searches/Phat.cgi?id=MP:0004919
